Organism: Homo sapiens
Source: Enrichr library PanglaoDB Augmented 2021
Set type: marker genes of a cell type
Resource: https://panglaodb.se/

Genes (169):
CLC OTUB2 TIFAB AIF1 FCGR2B MNDA BACE1 H1-3 SNCAIP TLR2 SIGLEC9 FBXO9 UNC93A WRN LCP2 CD93 ST6GALNAC5 GATA2 P2RY13 NCF2 SIGLEC5 CD33 SPI1 CXCR2P1 P2RX1
JAZF1 GAPT P2RY1 FCGR1A SLC26A3 IFITM1 MBOAT1 ITGB7 FADS2 AOAH CCR5 HCK APOBR FCGR1CP IL4R MS4A7 JAML CABLES1 RNF39 MS4A4A S100A12 NFIL3 ID1 CD44 LRRC25
CD300LB ITGAL PLEK PTAFR TLR4 CCR2 MYO1F OSBPL5 CD300LF RNASE2 TEC HK3 CLEC12A FCGR2C LILRA1 MS4A6A CCR3 LAMA5 ADGRG3 CLEC12B CDH1 LTC4S IL3RA PLG PIK3R6
FGR CD14 GABBR1 STAB1 FPR2 SIGLEC1 CLEC7A PERP PLEKHG5 CEACAM4 ADORA2B GPC4 RGS18 DNASE2B NCF4 CD300C CCR1 TYROBP PIGY ACSS2 TLR8 GPR183 IGFBP7 MS4A3 LILRB2
IRAK3 FCGR3A INF2 S100A9 CSF1R CEACAM3 NPL CD69 ITGAX TBXAS1 FCGR3B TFEC CCL3 NFAM1 CD300A SIRPB2 MPEG1 PDK3 RNASE6 NT5C3A HTR1B GRM6 FCER1G CSF3R FPR1
SIGLEC7 CSF2RB LGALS9 AQP9 CD86 ADGRE3 FCGR2A SLC26A8 VSIG4 CCL4 CTSS TULP3 SUPT3H CLEC4D IL1RN BMP4 FAR2 ENPP3 C3AR1 LYZ CLEC5A FCER1A F13A1 CEBPA H2AC6
HGF TREM1 IL4 E2F8 FGL2 CLEC10A HDC ITGAM CPA3 CD4 MS4A14 MS4A2 CYBB S100A8 CXCR1 FADS1 LILRB3 L1CAM PDZD4

Set: Basophils
